# GPR179

Organism: Homo sapiens
Source: Harmonizome dataset Pathway Commons Protein-Protein Interactions
Set type: interacting protein
Association: protein-protein associations from low-throughput or high-throughput protein-protein interaction data
Measurement: association by data aggregation

G protein-coupled receptor 179. This gene encodes a member of the glutamate receptor subfamily of G protein-coupled receptors. The encoded protein has an EGF-like calcium binding domain and a seven transmembrane domain in the N-terminal region of the protein. Mutations in this gene are associated with congenital stationary night blindness type 1E. [provided by RefSeq, Apr 2012] (NCBI Entrez Gene Database, 440435)

Genes (1):
UBC

Link: http://www.ncbi.nlm.nih.gov/gene/440435
